# arfrp1

Organism: Homo sapiens
Source: Harmonizome dataset GeneRIF Biological Term Annotations
Set type: biological term
Association: gene-biological term associations from literature-supported statements describing functions of genes
Measurement: association by literature curation

ADP-ribosylation factor related protein 1. The protein encoded by this gene is a membrane-associated GTP-ase which localizes to the plasma membrane and is related to the ADP-ribosylation factor (ARF) and ARF-like (ARL) proteins. This gene plays a role in membrane trafficking between the trans-Golgi network and endosomes. Alternatively spliced transcript variants encoding different isoforms have been identified. [provided by RefSeq, May 2012] (NCBI Entrez Gene Database, 10139)

Genes (2):
- ARFRP1 (ARF related protein 1)
- ARL1 (ARF like GTPase 1)
